Organism: Homo sapiens
Source: Gene Ontology annotations
Aspect: molecular function
Evidence codes: IDA direct assay; IEA electronic annotation

Genes annotated directly (1):
- ASIC5 (acid sensing ion channel subunit family member 5): enables, IDA PMID:22735174; IEA

GO term: bile acid-gated sodium channel activity
Enables the transmembrane transfer of a sodium ion by a channel that opens when bile acid has been bound by the channel complex or one of its constituent parts.
Identifier: GO:0160228
Parent terms: is a sodium channel activity
